Organism: Homo sapiens
Source: Probes & Drugs

Targets (4):
- FGFR1 (fibroblast growth factor receptor 1): covalent; biochemical pActivity 8.94
- FGFR2 (fibroblast growth factor receptor 2): covalent; biochemical pActivity 8.78
- FGFR3 (fibroblast growth factor receptor 3): covalent; biochemical pActivity 8.15
- FGFR4 (fibroblast growth factor receptor 4): covalent; biochemical pActivity 6.73

Compound: PD137559
